resistance to chemicals: increased (nickel dichloride)
Saccharomyces cerevisiae S288C, Saccharomyces Genome Database phenotype annotations

Parent terms: is a resistance to chemicals: increased

Genes whose perturbation gives this phenotype (1):
- DGK1 (diacylglycerol kinase): null, large-scale survey PMID:10407277
